Compounds and their targets, Probes & Drugs
Organism: Homo sapiens
Each line gives the genes, then the name.

KCNH2 (cellular pActivity 5.75); HDAC1 (cellular pActivity 7.05) -> PD082137
KCNH2 (cellular pActivity 5.77); SLC1A2 (modulator; cellular pActivity 9.59) -> GT949
KCNH2 (cellular pActivity 5.8); HDAC1 (cellular pActivity 7.55) -> PD084465
KCNH2 (cellular pActivity 5.82); HDAC1 (cellular pActivity 7.85) -> PD081031
KCNH2 (cellular pActivity 5.89); HTR4 (partial agonist; biochemical pActivity 7.6; cellular pActivity 7.5; drug target) -> PRX-03140
KCNH2 (cellular pActivity 5.94); ENPP2 (inhibitor; biochemical pActivity 8.66; cellular pActivity 8.52) -> PF-8380
KCNH2 (cellular pActivity 5.96); CHRNA7 (biochemical pActivity 8.4; cellular pActivity 5.66) -> A 844606
KCNH2 (cellular pActivity 5.98); HDAC1 (cellular pActivity 8.22) -> PD084609
KCNH2 (cellular pActivity 6.17); OPRD1 (cellular pActivity 6.78); OPRK1 (cellular pActivity 5.47) -> PD182322
KCNH2 (cellular pActivity 6.19); OPRD1 (cellular pActivity 6.94) -> PD181910
KCNH2 (cellular pActivity 6.22) -> PD128406
KCNH2 (cellular pActivity 6.24); TRPA1 (activator; biochemical pActivity 7.6; cellular pActivity 7.64) -> PF-4840154
KCNH2 (cellular pActivity 6.37); SSTR5 (cellular pActivity 8.1) -> PD088861
KCNH2 (cellular pActivity 6.4); HRH1 (cellular pActivity 7.41) -> PD089587
KCNH2 (cellular pActivity 6.52) -> PD128243
KCNH2 (cellular pActivity 6.92); CTSK (inhibitor; covalent) -> PD193719
KCNH2 (cellular pActivity 8.0) -> PD180733
KCNH2 (cellular pActivity 8.45) -> LUF6200
KCNH2 (covalent; biochemical pActivity 5.0); BTK (covalent; biochemical pActivity 8.72) -> PD135407
KCNH2 (covalent; biochemical pActivity 5.48); BTK (covalent; biochemical pActivity 8.89) -> PD135413
KCNH2 (inhibitor; biochemical pActivity 4.52); CYP2C8 (biochemical pActivity 4.55); GLP1R (agonist; biochemical pActivity 8.88; cellular pActivity 8.88) -> DA-302168S
KCNH3 (cellular pActivity 6.75) -> PD128897
KCNH3 (cellular pActivity 7.11) -> ASP2905
KCNH3 (inhibitor; biochemical pActivity 5.0) -> CX4
KCNH5 (blocker; biochemical pActivity 5.8); KCNH2 (biochemical pActivity 8.33); KCNH1 (blocker; biochemical pActivity 8.3) -> LY97241
KCNJ1 (antagonist; biochemical pActivity 9.2) -> [125I]tertiapin Y1/K12/Q13
KCNJ1 (inhibitor; biochemical pActivity 6.6; cellular pActivity 6.13) -> VU591
KCNJ1 (other); KCNJ10 (binding agent); ABCC8 (inducer) -> GLYMIDINE
KCNJ10 (antagonist; biochemical pActivity 6.01) -> VU 0134992
KCNJ2 (antagonist) -> oleoyl-CoA
KCNJ2 (biochemical pActivity 4.93) -> VU041
KCNJ2 (cellular pActivity 5.75) -> ML133
KCNJ3 (activator; biochemical pActivity 6.46); KCNJ6 (cellular pActivity 6.78); KCNJ5 (cellular pActivity 6.14) -> VU0810464
KCNJ3 (biochemical pActivity 6.8; cellular pActivity 6.8); KCNJ6 (biochemical pActivity 6.8; cellular pActivity 6.8); KCNJ5 (biochemical pActivity 5.75; cellular pActivity 5.75) -> ML 297
KCNJ3 (cellular pActivity 5.44); KCNJ6 (cellular pActivity 5.44); KCNJ5 (cellular pActivity 5.28) -> PD217081
KCNJ3 (cellular pActivity 5.8); KCNJ5 (cellular pActivity 5.8); KCNJ6 (cellular pActivity 5.48) -> PD217060
KCNJ5 (blocker; biochemical pActivity 5.9); KCNJ3 (blocker; biochemical pActivity 5.9) -> AZD-2927
KCNK10 (activator; biochemical pActivity 6.52; cellular pActivity 6.52); KCNK2 (activator; biochemical pActivity 5.55) -> ONO-2920632
KCNK10 (cellular pActivity 4.52); KCNK2 (cellular pActivity 4.66); KCNK4 (cellular pActivity 4.56) -> ML 67-33
KCNK10 (cellular pActivity 4.61); KCNK2 (cellular pActivity 6.09) -> Cpd8l [PMID: 40040241]
